46,XY complete gonadal dysgenesis
Xenopus tropicalis, Alliance of Genome Resources disease annotations

A gonadal dysgenesis that is characterized by a normal 46,XY karyotype along with a progressive loss of germ cells on the developing gonads of an embryo.

Identifier: DOID:14448
Synonyms: 46,XY DSD/46,XY CGD; 46 XY gonadal dysgenesis; 46, XY Gonadal Sex Reversal; 46,XY sex reversal; Pure Gonadal Dysgenesis 46,XY; Swyer Syndrome
Parent terms: is a gonadal dysgenesis; is a 46, XY Disorders of Sex Development
Child terms with annotated genes: congenital adrenal insufficiency (1); 46,XY gonadal dysgenesis with minifascicular neuropathy (1); 46,XY sex reversal 6 (1); 46,XY sex reversal 9 (1); 46,XY sex reversal 3 (1); 46,XY sex reversal 8 (9); 46,XY sex reversal 7 (1); 46,XY sex reversal 10 (1); 46,XY sex reversal 5 (1); 46,XY sex reversal 2 (1); gonadoblastoma (3)
Evidence codes: IEA electronic annotation

Associated genes (2):
- dhh (desert hedgehog): implicated via orthology, IEA based on Dhh (Mmu); IEA based on DHH (Hsa)
- dhx37 (DEAH-box helicase 37): implicated via orthology, IEA based on DHX37 (Hsa)

Further genes annotated to more specific terms (19):
akr1c2, akr1c3, akr1c4, alpi, alpi.2, alpl, cbx2, cyp11a1, LOC100494522, LOC101733893, LOC116406435, LOC116409681, LOC734139, map3k1, nr0b1, nr5a1, sox9, XB5895996, zfpm2
